# CREB3L2 (cAMP responsive element binding protein 3 like 2)

Organism: Homo sapiens
Source: ChEA3 tissue library, adipose
Content: genes co-expressed with the factor in samples of this tissue

Co-expressed genes (300):
ERC1, MTCL2, TMEM131, LARP1, ABI2, EP300, PTPN14, ZNF142, PEAK1, ARHGAP35, CBX5, SPEN, PROSER3, MED14, YLPM1, ZNF609, MAML2, SRCAP, EIF4G3, GPATCH8, QSER1, CLASP1, CNOT4, NCOA6, SETD5,
TMEM106A, KMT2A, SCAF4, CDC42BPA, NF1, SMCR8, ZFHX4, CDK12, AC141586.5, HIVEP1, RP11-274B21.1, SERTAD2, BOD1L1, FAM193A, CREBBP, PRRC2C, BPTF, SIN3A, ATXN2, FAM120B, ANKRD11, PRDM2, GATAD2B, MBD5, VPS13B,
KAT6B, AFF4, ORAI2, TPR, ALMS1, PCNT, GOSR1, ASH1L, AC090094.1, SAP130, WNK1, SEC24B, GMEB1, POM121, ANKLE2, BRPF3, TUT4, NIPBL, KMT2E, SYNRG, RSF1, IGF1R, LARP4B, POM121C, HCFC1,
GIGYF2, BDP1, OTUD4, FNDC3B, LRRFIP1P1, ZNF587, BTBD7, USP42, PCDHGB7, C2CD3, PHACTR4, SPDYE16, CLIP1, MED1, HECTD4, R3HDM1, ICE1, RAPH1, GOLGB1, CHD6, RBM28, TCAF2, ZNF407, ALG11, TJP1,
HIPK2, HYPK, GLG1, KANSL1, POLR1G, HUWE1, MAP1B, BRD10, ZNF618, ANKRD17, WIPF2, ASXL2, DENND2C, SEC16A, POLR3A, GJC1, QTRT2, ZNF532, BCAS4, ZNHIT6, ANKRD36B, NBPF9, MAML3, KMT2C, ZSCAN25,
NUP214, DLG5, MTF1, FBXL2, DNAJC10, ZNF264, KIF1B, PATE4, TRRAP, NUCLEOLIN, USP36, RUNX1T1, TAF3, RPAP2, ABCC1, MEF2D, ARHGEF9, FBXL18, IGF2R, ZHX3, BAZ1B, RALGAPB, KMT2D, PCDHB13, FBXL20,
USF3, NRDE2, KAT6A, NHSL2, SMARCC1, SFT2D2, ZHX2, CBFA2T2, CDK5RAP2, TEX10, MTRFR, ZNF827, ABI3BP, NIN, AUTS2, KIAA1328, XRCC2, SSH1, AAK1, FOXK1, EPG5, SOD2, EMSY, SAMD4B, TTLL4,
ZNF660, NOPCHAP1, MLH3, TREH, RFX7, CCDC30, PAXIP1, PCM1, BLOC1S6, TTC28, CPLANE1, ZNF470, LIG3, UBR4, MRNIP, HIVEP2, PRR3, EP400P1, SIMC1, TCF20, C4BPB, C2orf81, MSH6, PHF3, CCDC144A,
PRPF8, DPYSL2, DPY19L2P2, ATP11A, MPV17L, NHS, MGAT5, CLEC16A, MAP4, NEDD4, PEX26, ZNF814, MIPOL1, PRR14L, CYB5R5, ZNF713, SART3, ERCC6, AC008072.1, LPP, SRRM2, RASEF, CCDC149, FAM106A, TEAD1,
RP11-325O24.5, ZCCHC14, CNKSR3, ZNF667, WDFY2, FBXL7, KCNK6, XYLB, KLF3P1, ELF4, ZNF236, HMGXB4, ZNF134, UTRN, ZMIZ1, OCLM, ZFP64, UBN2, TNFRSF9, FAM227A, NFIC, AC073333.1, TCP11L1, PGM5P2, CFAP251,
ZNF585B, ZFP42, NFX1, AC063976.7, ARHGAP26, ZC3H13, PHF21A, CRYBB2P1, CYP3A5, BRD4, PDE6A, ZNF623, CCDC122, KDM5A, AGO3, DOCK1, MED13, KIF3A, REL, SPECC1L, SPINK9, SPATS2, ATXN1, KCNRG, ANKRD36BP2,
ZBTB39, RILPL1, ZFYVE26, AFF1, PDE4DIP, FRK, MACF1, ISG20L2, RP11-188C12.2, POTEC, RNF214, RDH16, TMEM45A, SEC14L6, GADL1, TP53BP1, NCOA7, MYCBP2, AKR1B15, ATP10B, NPAT, RP1-76C18.1, ATXN7, SEH1L, SLC60A2
